GO term: mRNA methyltransferase activity
Species: Homo sapiens
Database: Gene Ontology annotations
Description: Catalysis of the transfer of a methyl group from S-adenosyl-L-methionine to a nucleoside residue in an mRNA molecule.
Identifier: GO:0008174
Parent terms: is a RNA methyltransferase activity; is a S-adenosylmethionine-dependent methyltransferase activity
Child terms with annotated genes: mRNA m(6)A methyltransferase activity (5); mRNA 5'-cap (guanine-N7-)-methyltransferase activity (1); mRNA (2'-O-methyladenosine-N6-)-methyltransferase activity (1); mRNA (adenine-N1-)-methyltransferase activity (2); mRNA (cytidine-5-)-methyltransferase activity (2); internal mRNA (guanine-N7-)-methyltransferase activity (1)
Aspect: molecular function
Evidence codes: IDA direct assay; IMP mutant phenotype

Genes annotated directly (1):
- METTL8 (methyltransferase 8, tRNA N3-cytidine): enables, IMP PMID:28655767

Shown not to apply (1):
- METTL8 : enables, IDA PMID:34774131

Further genes annotated to more specific terms (12):
HPD, METTL1, METTL14, METTL16, METTL3, NSUN2, NSUN4, PCIF1, RNMT, TMT1A, TRMT61A, TRMT61B
